Organism: Homo sapiens
Source: Harmonizome dataset HMDB Metabolites of Enzymes
Set type: metabolite
Association: protein-metabolite associations by manual literature curation
Measurement: association by literature curation

Genes (34):
APOA1 APOA4 APOA5 APOB APOC3 APOE CD36 CEL CES1 CETP CPT1A CPT1B CPT2 DGAT1 DGAT2 LIPA LIPC LIPE LIPF LIPG LPL MGLL MOGAT1 MOGAT2 MOGAT3
MTTP P4HB PLB1 PNLIP PNLIPRP1 PNLIPRP2 PNPLA3 PNPLA4 SLC27A1

Gene set: TG(18:1(11Z)/14:1(9Z)/20:1(11Z))
Link: http://www.hmdb.ca/metabolites/HMDB49221
